Zfp558 (zinc finger protein 558)
Mus musculus, DoRothEA, low-confidence levels D and E

Confidence scale: A (highest, curated) to E (lowest, predicted from motifs or co-expression)

Confidence E, positive mode of regulation (458):
Atg16l2, Trmt5, Ccdc142, Lztr1, Polr3a, Rft1, Resf1, Nup62, Pcgf3, Zbtb25, Fignl1, Mis12, Supt20, Coil, Nol8, Prss53, Thumpd3, Galns, Wdr6, Maged1, Zfp90, Zglp1, Prr14l, Stard3, Crnkl1,
Cldn15, Bmp1, Ints3, Chek2, Gga3, Aars2, Wdr89, Cep152, Zcchc3, Snrnp35, Mettl13, Cept1, Virma, Vma12, Zfp286, Zdhhc7, Ccnl2, Mzf1, Ube2g2, Nfatc4, Apba3, Fbh1, Stk36, Usp21, Bub3,
Chd8, Eif1ad, N4bp2l2, Nmnat1, Nelfcd, Smg5, Mfap1a, Atg12, Trim27, Engase, Tube1, Dmtf1, Polr1b, Zfp65, Donson, Exosc3, Nsun6, Mark3, Fancc, Avil, Zscan26, Sympk, Zfp3, Mcm8, Ttbk2,
Cyb561d1, Odf2, Ccna2, Nup50l, Tubgcp6, Ddx20, Smug1, Hsd17b1, Kif27, Dcp2, Entr1, Tmem260, Cggbp1, Zfp786, Aptx, Thoc2, Tmem81, Sec31b, Tnfaip8l2, Mllt6, Chtop, Utp25, Zswim3, Rp9, Snx12,
Zkscan4, Tti1, Dnajc9, Phc1, Prpf39, Zfp180, Arglu1, Zfy2, Hinfp, Gid8, Mettl3, Zscan25, Snrnp70, Fkbp15, Ofd1, Safb2, 2310057M21Rik, Cpt1b, Pcmtd2, Med18, Ss18l1, Eif4a2, Pnisr, Gemin6, Zdhhc23,
Fgfr1op2, Klhl36, Mapk12, Brd8dc, Klc1, Taz, Cdk13, Vps33a, Dnajc16, Zfp623, Zfy1, Wdr59, Trmt10b, Slc23a3, Tmco6, Ints8, Terf2, Exo5, Zfp661, Ggnbp2, Rad50, Aup1, Trmt1, Shfl, Ncapd2,
Uhrf2, Pabir2, Nudt5, Dhps, Ndufaf7, Wdr27, Bcdin3d, Rbbp6, Srsf7, Akap10, Kctd6, Dbr1, Max, Cmtr2, Zfp667, Nrdc, Ramac, Taf1d, Mtrf1, Zfp354a, Dut, Zcchc7, Rnf214, Ints14, Wdr19,
Pigm, Cramp1, Rad52, Zfp62, Derl2, Abhd3, Nup37, Zcchc8, Ubxn2b, Ubqlnl, Pced1a, Zkscan3, Dmtf1l, Tgds, Ttc9c, Whrn, Ints11, Poli, Eed, Edrf1, Eif4e2, Zc3h11a, Zfp746, Prmt6, Stat6,
Tbck, Zfp78, Mus81, Cdk5rap3, Abraxas2, Crebzf, Srsf1, Ctc1, Tmem186, Zc3hc1, Cyp20a1, Cdc16, Champ1, Kat2a, Khdc4, C2cd3, Rabif, Ttc14, Ncoa5, Pgs1, Rfc4, Herc4, Lrrc37a, Twnk, Pabpc1l,
Fastkd3, Nxf1, Inpp5b, Gatad1, Tbc1d20, Ikbkb, Wdr5b, Tmem161a, Rslcan18, Pomt2, Zfp426, Hnrnph3, Pdp2, Ddx56, Rbbp5, Snrnp48, Gtpbp6, Mphosph8, Irf3, Ufm1, Sart3, Zfp354b, Cep290, Nek9, Palb2,
Anapc4, Grpel2, Nmt1, Exosc2, Tbcc, Zbtb1, Nsd3, Syne4, Cnot11, Adnp, Gpr108, Arid2, Fnta, Shq1, Slc38a7, Nup85, Prpf4b, Nol9, Elmod3, Creld1, Rnf215, Gpbp1l1, Brd8, Irf4, Ptgr3,
Rbm6, Inip, Ptcd3, Tmem170, Nup50, Ankrd10, Wdr37, Gosr1, Stx3, Pdcl, Txnl4b, Mettl25b, Nol11, Tgs1, Chtf8, Zfp369, Pudp, Fhip2b, Riox1, Spidr, Morc2a, Rabl2, Nadk, Nasp, Snrnp40,
Mettl2, Ccnf, BC005537, Polr2h, Rbm22, Mocs3, Rprd1b, Ankrd49, Cad, Lcmt2, Ctr9, 4933427D14Rik, Zfp638, Zfp248, Zfp397, Toe1, Pla2g4b, Cnpy2, Arid1a, Elp1, Wdr53, Ezh1, Drg2, E2f5, Slc30a5,
Zkscan5, Cnot10, Mbd1, Ddx55, Klhl9, Pcid2, Clk3, Atxn2l, Tepsin, Zfp202, Katnbl1, Zfp646, Tial1, Ift140, Mast2, Trp53, Rbm39, Rufy1, Parp6, Tra2a, Gtpbp10, Aasdh, Mdm4, Smarcad1, Morc2b,
Gdpgp1, Sp110, Gdpd3, Pspn, Snip1, Zbtb26, Msl1, Rbl1, Pan2, Ncbp1, Llph, Slc30a6, Paxbp1, Acrbp, Wdr75, Nadsyn1, Cep162, Bcl6, Utp6, Dna2, Zfp830, Eif2b1, Adpgk, Ctcf, Zfp280d,
Anapc7, Hmbox1, Pcf11, Cspp1, Yjefn3, Phf21a, Zcchc9, Mettl6, Wdcp, Thada, Ogt, Slc26a6, Zc3h4, Cstf1, Nvl, Mga, Polg2, Scyl3, Ddrgk1, Prr3, Slc39a9, Eya3, Tars2, Csnk1g1, Rgl2,
Edc3, Prpf3, Rbck1, Jrk, Zfp692, Zbtb3, Cog2, Zfp551, Gmeb1, Klhl12, Fam193a, Mtrfr, Trip11, Zfp110, D030056L22Rik, Atr, Hp1bp3, Slc35e2, Msantd2, Hdac6, Zswim1, Slc25a37, Spout1, Nsl1, Zfp941,
Txndc9, Eri1, Mterf1b, Stx16, Zscan22, R3hdm2, Pop4, Tjap1, Ferry3, Heatr6, Zfp422, Acad8, Supt7l, Mterf1a, Zfp512, Zfp182, Umps, Mfap1b, Mitd1, Qrich2, Rab24, Ing5, Cep164, Nap1l1, Rae1,
Catsperh, Zfp473, Acin1, Aste1, Mrm2, Fsaf1, Qtrt2, Caprin2
